# PMC3781103-pone.0074993.s008.xlsx-231-GEO DOWN-Unnamed 2

Organism: Homo sapiens
Source: Enrichr library Rummagene signatures
Set type: gene sets mined from supplementary tables of open-access papers
Resource: https://rummagene.com/

Labelled down (246):
ABCA12, ABCC3, ABHD11, ACOX2, ACSF2, AGR2, AKR1B10, AKR1B15, AKT1, ALCAM, ALDH2, ALDH3B2, APOD, AR, ARHGAP32, ASPH, ATP2A3, ATP2C2, AZGP1, BIK, BLNK, BLVRA, CA12, CADPS2, CALML5,
CAMK2N1, CANT1, CASC3, CATSPERB, CDH1, CDK12, CDR2L, CEACAM1, CEACAM5, CEACAM6, CEACAM7, CERS6, CES1, CES1P1, CIB1, CLCA2, CLGN, CNTNAP2, CPD, CPE, CRABP2, CRAT, CREB3L1, CRIP1, CRIP2,
CRISP3, CUEDC1, CYB561, CYB5A, DCXR, DEPTOR, DHCR24, DHRS2, DKK1, DNAJC1, DNAJC12, DUSP10, DUSP4, DUSP5, DUSP6, ECI2, ECM1, EEF1A2, EFHD1, ELAPOR1, EMP2, ENPP1, EPN3, ERBB2, ERBB3,
ETFA, FA2H, FAH, FAIM2, FAM174B, FASN, FBP1, FGB, FGFR4, FGG, FHOD1, FOXA1, FYCO1, G6PD, GALE, GALNT10, GALNT6, GALNT7, GATA3, GDF15, GGCT, GPD1L, GPRC5A, GPRC5C, GRB7,
GSE1, GSTM3, HMGCS2, HOXB2, HOXC10, HSPB1, IER3, IGFBP2, IL13RA1, INHBB, INPP4B, IQGAP2, ITGB6, KCNK1, KMO, KRT18, KRT19, KRT7, KRT8, LASP1, LBP, LGALS8, LIMA1, LIMCH1, LLGL2,
LRBA, LRIG1, LRRC59, MAB21L4, MAGED2, MED1, MED24, MEST, METRN, MGAT4A, MGLL, MLPH, MPHOSPH6, MREG, MSL1, MSMO1, MUC1, MYB, NAT1, NAT2, NHERF1, NPDC1, NQO1, NRIP1, PCGF2,
PDLIM1, PGAP3, PHLDA2, PIP, PLEKHF2, PLK2, PNMT, PRODH, PRR15L, PRSS8, PSG1, PSG3, PSG4, PSG6, PSG7, PSG8, PSG9, PSMB3, PSMD3, QPRT, RAB17, RBM47, REEP1, REEP5, RET,
RHOB, RND1, RPL19, S100A14, S100A7, S100A7A, S100A7P3, S100A8, S100A9, SCD, SCGB2A1, SCGB2A2, SCNN1A, SDC1, SEC16A, SEMA3C, SH3BP4, SHTN1, SIDT1, SLC12A2, SLC16A2, SLC2A10, SLC38A1, SLC44A4, SOX11,
SPATA20, SPDEF, SPRED2, SPRY4, SPTSSA, STARD3, SYT17, TBC1D9, TFAP2B, TFF1, TFF3, TM7SF2, TMC5, TMEM268, TNC, TNFSF10, TOB1, TOM1L1, TOX3, TRIB3, TRIL, TSC22D3, TSPAN1, TSPAN13, TSPAN15,
TSPAN8, UCP2, UGDH, UGT2B10, UGT2B11, UGT2B15, UGT2B17, UGT2B28, UGT2B4, UGT2B7, UQCRQ, VAV3, WFS1, WIPF2, WWP1, XBP1, ZDHHC11, ZDHHC11B, ZMYND8, ZNF217, ZNF652

Study: PMC3781103
